Organism: Gallus gallus
Source: Gene Ontology annotations
Aspect: molecular function
Evidence codes: IBA biological aspect of ancestor; IEA electronic annotation; ISA sequence alignment

Genes annotated directly (5):
- ACVR1B: enables, IBA; IEA
- ACVR1C: enables, IBA; IEA
- ATVR1 (serine/threonine-protein kinase receptor): contributes to, IEA; ISA PMID:10885742 | enables, IEA; ISA PMID:10885742
- TGFBR2 (transforming growth factor beta receptor 2): enables, IBA
- TGFBR2L (transforming growth factor beta receptor 2 like): enables, IBA

GO term: activin receptor activity, type I
Combining with activin-bound type II activin receptor to initiate a change in cell activity; upon binding, acts as a downstream transducer of activin signals.
Identifier: GO:0016361
Synonyms: type I activin receptor activity
Parent terms: is a activin receptor activity
